Compound: PD233986
Species: Homo sapiens
Database: Probes & Drugs

Targets (8):
- SMN1 (survival of motor neuron 1, telomeric): biochemical pActivity 8.0
- KMT2A (lysine methyltransferase 2A): biochemical pActivity 5.65
- ALDH1A1 (aldehyde dehydrogenase 1 family member A1): biochemical pActivity 4.85
- MAPT (microtubule associated protein tau): biochemical pActivity 5.95
- MEN1 (menin 1): biochemical pActivity 5.65
- HPGD (15-hydroxyprostaglandin dehydrogenase): biochemical pActivity 4.9
- KDM4E (lysine demethylase 4E): biochemical pActivity 4.95
- HSD17B10 (hydroxysteroid 17-beta dehydrogenase 10): biochemical pActivity 4.5
